Organism: Mus musculus
Source: Enrichr library MGI Mammalian Phenotype 2017
Set type: genes associated with a phenotype

Genes (9):
Axin2, Dync2li1, Lmx1a, Qki, Ror2, Shb, T, Tbx6, THUMPD3-AS1

Gene set: MP:0006281 abnormal tail development
